Organism: Homo sapiens
Source: Human Reference Atlas ASCT+B tables
Organ: main bronchus

Gene markers (3):
FBLN1, EBF2, MFAP5

Protein markers (2):
- COL4A1 (collagen type IV alpha 1 chain)
- MFAP5 (microfibril associated protein 5)

Cell type: nerve associated fibroblast, main bronchus
Located in: pulmonary nerve plexus
